# negative regulation of cytokine production involved in inflammatory response (GO:1900016)

Organism: Homo sapiens
Source: miEAA, GO Annotations mature

microRNAs (15):
- hsa-miR-222-3p
- hsa-miR-221-3p
- hsa-miR-140-5p
- hsa-miR-378a-3p
- hsa-miR-338-5p
- hsa-miR-146a-5p
- hsa-miR-203a-3p
- hsa-miR-98-5p
- hsa-miR-16-5p
- hsa-miR-129-5p
- hsa-miR-136-5p
- hsa-miR-26a-5p
- hsa-miR-125a-5p
- hsa-miR-93-5p
- hsa-miR-135a-3p
